# Acute Heart Injury

Organism: Rattus norvegicus
Source: Rat Genome Database disease ontology annotations
Evidence codes: IEP expression pattern; ISO sequence orthology

Traumatic, chemical, stress, or inflammation-related damage to the heart.

Genes annotated directly (4):
- Ccn1 (cellular communication network factor 1): ameliorates, ISO PMID:23329650
- Jun (Jun proto-oncogene, AP-1 transcription factor subunit): IEP PMID:14512277
- Mapk8 (mitogen-activated protein kinase 8): IEP PMID:14512277
- Mfn1 (mitofusin 1): IEP PMID:25677476

Identifier: DOID:9009106
Synonyms: ACI; acute cardiac injury
Parent terms: is a heart disease; is a Heart Injuries
